ARHGAP18 (Homo sapiens): relations recorded in curated interaction databases

ARHGAP18 interacts with AFTPH (BioGRID) [PMID 35271311]; AGR2 (BioGRID) [PMID 30575818]; ALDH18A1 (BioGRID) [PMID 35271311]; ANAPC16 (BioGRID) [PMID 33961781]; ANKRD49 (BioGRID) [PMID 33961781]; AP1AR (BioGRID) [PMID 35271311]; AP1B1 (BioGRID) [PMID 35271311]; AP1G1 (BioGRID) [PMID 35271311]; AP1M1 (BioGRID) [PMID 35271311]; AP2A2 (BioGRID) [PMID 35271311]; AP2B1 (BioGRID) [PMID 35271311]; AP2M1 (BioGRID) [PMID 35271311]; AP2S1 (BioGRID) [PMID 35271311]; BAG2 (BioGRID) [PMID 35271311]; BAG4 (BioGRID) [PMID 35271311]; BBS1 (BioGRID) [PMID 33961781]; BMP2K (BioGRID) [PMID 35271311]; CALCOCO1 (BioGRID) [PMID 35271311]; CD2AP (BioGRID) [PMID 35271311]; CDH1 (BioGRID) [PMID 25468996]; CHMP5 (BioGRID) [PMID 35271311]; CLINT1 (BioGRID) [PMID 35271311]; CLTA (BioGRID) [PMID 35271311]; CLTB (BioGRID) [PMID 35271311]; CLTC (BioGRID) [PMID 35271311].
ARHGAP18 interacts with CPSF7 (BioGRID) [PMID 35271311]; CSNK2A1 (BioGRID) [PMID 35271311]; DCP1A (BioGRID) [PMID 35271311]; DCP1B (BioGRID) [PMID 35271311]; DCP2 (BioGRID) [PMID 35271311]; DDX6 (BioGRID) [PMID 35271311]; DNAJB6 (BioGRID) [PMID 33961781]; DOK4 (BioGRID) [PMID 33961781]; EDC3 (BioGRID) [PMID 35271311]; EDC4 (BioGRID) [PMID 35271311]; EIF4ENIF1 (BioGRID) [PMID 35271311]; ENPP4 (BioGRID) [PMID 35271311]; EPN2 (BioGRID) [PMID 35271311]; EPS15 (BioGRID) [PMID 35271311]; FGD2 (IntAct/BioGRID) [PMID 32203420]; GAK (BioGRID) [PMID 35271311]; GOLGA2 (BioGRID) [PMID 35271311]; GTSE1 (BioGRID) [PMID 35271311]; HELZ (BioGRID) [PMID 35271311]; HIP1 (BioGRID) [PMID 35271311]; HSPA1A (BioGRID) [PMID 35271311]; HSPA1B (BioGRID) [PMID 35271311]; HSPA2 (BioGRID) [PMID 35271311]; HSPA7 (BioGRID) [PMID 35271311]; HSPA8 (BioGRID) [PMID 35271311].
ARHGAP18 interacts with HSPA9 (BioGRID) [PMID 35271311]; IQSEC1 (BioGRID) [PMID 35271311]; IST1 (BioGRID) [PMID 35271311]; JAK2 (BioGRID) [PMID 33961781]; KDM4B (BioGRID) [PMID 33961781]; LSM1 (BioGRID) [PMID 35271311]; LSM14A (BioGRID) [PMID 35271311]; LSM2 (BioGRID) [PMID 35271311]; LSM4 (BioGRID) [PMID 35271311]; LSM6 (BioGRID) [PMID 35271311]; MAP7D2 (BioGRID) [PMID 35271311]; MARF1 (BioGRID) [PMID 35271311]; MEA1 (BioGRID) [PMID 35271311]; MED17 (BioGRID) [PMID 33961781]; MIPEP (BioGRID) [PMID 35831314]; MND1 (BioGRID) [PMID 33961781]; MPHOSPH6 (BIND/IntAct/HPRD) [PMID 15231747]; MRI1 (BioGRID) [PMID 35831314]; MRPL42 (BioGRID) [PMID 33961781]; NBR1 (BioGRID) [PMID 35271311]; NUDT21 (BioGRID) [PMID 35271311]; PALS2 (BioGRID/HPRD) [PMID 15231747]; PATL1 (BioGRID) [PMID 35271311]; PEX14 (BioGRID) [PMID 34079125]; PICALM (BioGRID) [PMID 35271311].
ARHGAP18 interacts with PIK3C2A (BioGRID) [PMID 35271311]; PLEKHG4B (IntAct/BioGRID) [PMID 32203420]; PNRC1 (BioGRID) [PMID 35271311]; PREX2 (IntAct/BioGRID) [PMID 32203420]; PRKN (BioGRID) [PMID 35256949]; PSMD14 (BioGRID) [PMID 30745168]; RAB11A (BioGRID) [PMID 37232246]; RABGGTA (BioGRID) [PMID 33961781]; REPS1 (BioGRID) [PMID 35271311]; RHOB (BioGRID) [PMID 34079125]; RYBP (BioGRID) [PMID 33961781]; SCYL2 (BioGRID) [PMID 35271311]; SEC13 (BioGRID) [PMID 35271311]; SEC16A (BioGRID) [PMID 35271311]; SERPINB1 (BioGRID) [PMID 35831314]; SMAD4 (BioGRID) [PMID 31932471, 33961781]; SMAP2 (BioGRID) [PMID 35271311]; SPRTN (BioGRID) [PMID 33961781]; STK4 (IntAct) [PMID 23386615]; STOM (BioGRID) [PMID 35271311]; SYNRG (BioGRID) [PMID 35271311]; TFRC (BioGRID) [PMID 35271311]; TNRC6B (BioGRID) [PMID 35271311]; TRIM67 (BioGRID) [PMID 36215168]; TSBP1 (BioGRID) [PMID 35271311].
ARHGAP18 interacts with WDR6 (BioGRID) [PMID 35271311]; XRN1 (BioGRID) [PMID 35271311]; YTHDC2 (BioGRID) [PMID 35271311]; ZBTB10 (BioGRID) [PMID 35271311]; ZBTB2 (BioGRID) [PMID 33961781]; ZNF444 (BioGRID) [PMID 33961781]; ZRANB1 (BioGRID) [PMID 35944360].